GOBP_CELLULAR_RESPONSE_TO_COPPER_ION
Mus musculus, MSigDB 2026.2.Mm, GO biological process

cellular response to copper ion

Exact source: GO:0071280

Members (18):
- Aqp1 (aquaporin 1)
- Aqp2 (aquaporin 2)
- Atp7a (ATPase, copper transporting, alpha polypeptide)
- Atp7b (ATPase, copper transporting, beta polypeptide)
- Bace1 (beta-site APP cleaving enzyme 1)
- Becn1 (beclin 1, autophagy related)
- Cyp1a1 (cytochrome P450, family 1, subfamily a, polypeptide 1)
- Daxx (Fas death domain-associated protein)
- Hsf1 (heat shock factor 1)
- Mt1 (metallothionein 1)
- Mt2 (metallothionein 2)
- Mt3 (metallothionein 3)
- Mt4 (metallothionein 4)
- Nfe2l1 (nuclear factor, erythroid derived 2,-like 1)
- Nfe2l2 (nuclear factor, erythroid derived 2, like 2)
- Prnd (prion like protein doppel)
- Prnp (prion protein)
- Snca (synuclein, alpha)
